Orofaciodigital syndrome 8
Homo sapiens, Enrichr library Rare Diseases AutoRIF ARCHS4 Predictions

Set type: genes associated with a disease
Resource: https://amp.pharm.mssm.edu/geneshot/

Genes (200):
ABCA9 ABCC9 AC008072.1 AC156455.2 ACOT11 ADAM32 ADAMTSL3 AGO3 AKR1B15 AL023806.1 ALPK1 AMY2A AMY2B AP002962.1 AP4S1 APOL4 AQP12B ARHGAP28 ASB3 ASPA ASTN2 ATP10B ATP9B ATXN3 B4GALNT2
BLOC1S6 C15orf40 C2orf81 C2orf92 C4BPB C4orf36 C5AR2 CA5A CA5B CCDC122 CCDC125 CCDC144A CCDC169 CCDC30 CDKL5 CELA3A CELA3B CEP43 CFAP221 CFAP54 CFAP69 CFAP74 CFLAR CHST12 CHST6
CLN5 CNR2 CSPG4P12 CTD-2554C21.2 CTRL CYB5R4 CYB5R5 CYP3A5 CYSLTR1 DMAC2L DNAH7 DRC8 DYNAP EFCAB12 EFCAB6 EFHC1 EPB41L4A EPPIN ERVW-1 EYS FAM221A FAM228B FAM241A FBXO15 FRK
FSIP2 FTO GABPB2 GNRHR2 GSG1 GSTO2 HELB HNRNPA1P54 HOOK3 HTN1 IGFL4 IGHVII-30-43 IL5RA INO80C INTU KCNE4 KCNV1 KIAA1328 KIAA2012 KIR3DX1 KPNA5 KYNU MBD5 MCF2L2 METTL21A
MIPOL1 MORC4 MORN3 MPV17L MTRFR MYCBPAP MYLK3 MYORG N4BP2L2 NEDD4 NOPCHAP1 NXNL2 ODF2L OLA1P3 OPRD1 PCDHA4 PCDHB1 PDE6A PGBD4 PGM5P2 PKD1L2 PLA2G1B PNLIPRP1 POTEC PPARA
PPIAL4G PPIL6 RASEF REXO1L1P RP11-10O17.1 RP11-111M22.2 RP11-124L9.2 RP11-153M7.3 RP11-286N22.8 RP11-307A17.2 RP11-331F4.4 RP11-44F14.1 RP11-455G16.1 RP11-484L7.2 RP5-1000K24.2 RPAP2 RPS6KA5 SAG SCLY SERPINA10 SFI1 SFT2D2 SHISA9 SLC25A16 SLC27A5
SLC35E3 SLC9A4 SLFN12L SPATA17 SPATA6L SPTLC3 SRD5A1 STARD9 STK33 SULT1B1 SYCN SZT2 TCAF2 TCF23 TEX9 TIGD1 TMEM182 TMEM192 TMEM212 TMEM213 TMEM45A TOGARAM2 TPH2 TRIM73 TSLIG3C
TTC7B USP8 VNN3P WDPCP WHAMMP3 WTIP XAF1 XPNPEP3 YIPF4 ZBTB20 ZBTB8B ZC3H11D ZNF26 ZNF280D ZNF37A ZNF37BP ZNF382 ZNF445 ZNF471 ZNF527 ZNF670-ZNF695 ZNF70 ZNF793 ZNF891 ZSCAN30
